Gene set: hESC differentiated to posterior foregut endoderm, dataset: 28d0856a7417c6126ee6fab230c8f6f2
Species: Homo sapiens
Database: Enrichr library Enrichr Users Contributed Lists 2020
Set type: gene lists contributed by users
Resource: https://maayanlab.cloud/Enrichr

Genes (907):
ABCA4, ABCB1, ACADL, ACAN, ACOT12, ACSL1, ACTA1, ACTA2, ACTG2, ACTN3, ADAM28, ADAM32, ADAM33, ADAMTS16, ADAMTS17, ADAMTS2, ADAMTS20, ADAMTS5, ADAMTS9, ADAMTSL4, ADORA1, ADORA2A, ADORA2B, ADRA1B, ADRB2,
AFP, AIPL1, AKR1C1, AKR1C2, AKR1C3, AKR1C4, ALAS2, ALDH1A2, ALDH1A3, AMBP, AMHR2, AMTN, ANGPT2, ANK2, ANKRD22, ANKRD29, ANKRD7, AOAH, APCDD1, APLNR, APOA1, APOA4, AQP4, AREG, ARHGAP15,
ARHGAP24, ARHGAP26, ARHGAP29, ARHGAP31, ARHGDIB, ARHGEF38, ASCL4, ASS1, ATF7IP2, ATP12A, ATP6V0D2, ATP6V1B1, B3GALT1, BAG2, BASP1, BATF3, BBS7, BDNF, BICC1, BIN2, BMP6, BMPER, BNC1, BNC2, BOC,
BST2, C1QL2, C1QL4, C2CD4B, C5, C8orf44-SGK3, CA10, CA2, CA4, CABP7, CACNA2D2, CACNA2D4, CACNG4, CAMK1G, CAPSL, CASQ1, CBLN1, CCDC110, CCDC178, CCDC33, CCDC80, CD164L2, CD177, CD36, CD44,
CD47, CD52, CD8B, CD8B2, CD9, CDA, CDH12, CDH15, CDH18, CDH4, CDH9, CDHR3, CDKN2A, CDKN2B, CDX2, CEBPA, CENPW, CEP55, CER1, CFH, CFHR1, CFHR2, CGA, CHD5, CHRDL1,
CHRFAM7A, CHRNA7, CHST2, CHST4, CHST7, CHST9, CKMT2, CLDN1, CLDN10, CLDN2, CLIC6, CNIH3, CNKSR2, CNN1, CNR1, CNTFR, CNTN1, CNTN2, CNTN6, CNTNAP4, COL12A1, COL13A1, COL19A1, COL1A2, COL22A1,
COL24A1, COL5A2, COLEC12, COLGALT2, COMP, CPA6, CPEB2, CPM, CPZ, CRABP1, CRB2, CREB3L3, CREG2, CRHBP, CRIPTO, CRIPTO3, CRISP3, CRLF1, CRYBA1, CSF2RA, CSMD1, CSPG4, CTAGE1, CTAGE15, CTAGE4,
CTAGE6, CTAGE8, CTAGE9, CTNNA2, CTNND2, CTTNBP2, CUBN, CXCL14, CYP1A1, CYP24A1, CYP26A1, CYP26C1, CYP2S1, CYSLTR2, CYTL1, DAB1, DACH1, DACT1, DAW1, DCDC2, DCHS2, DCLK2, DDC, DDIT4L, DDR2,
DHRS3, DIO3, DIO3OS, DISP1, DKK1, DLEU7, DLGAP2, DLL1, DLX3, DMBX1, DMD, DOCK8, DPEP1, DPP4, DPYSL4, DRAM1, DRD5, DUOX2, DUOXA1, DUOXA2, DUSP10, DUSP4, DUSP6, EAF2, EDN1,
EDN3, EFCC1, EGFLAM, EGLN3, EIF4E3, ELOVL2, EMP2, EMX1, ENDOD1, ENO3, ENOX1, ENPP1, EPHA7, EPHA8, ERP27, ETFB, ETV1, ETV4, ETV5, EVA1A, EYA2, F2, FABP5, FABP5P3, FABP7,
FAM107A, FAM110C, FAM135B, FAM149A, FAM162B, FAM222A, FAM3B, FAM43A, FAS, FAXDC2, FBN1, FBP1, FEZF2, FGB, FGD3, FGF10, FGF20, FGF5, FGF8, FGFR4, FGG, FHL1, FHOD3, FIBIN, FILIP1,
FILIP1L, FMO1, FMO4, FN1, FOS, FOXA1, FOXA2, FOXC1, FOXD2, FOXF2, FOXH1, FOXI2, FOXI3, FOXO3, FOXP1, FPGT-TNNI3K, FRA10AC1, FRMD4B, FSTL4, FXYD5, GAB2, GAB4, GABRA2, GABRA4, GABRB1,
GABRB2, GABRP, GADL1, GAL3ST1, GAL3ST3, GAS1, GATA2, GATA6, GCNT3, GCOM1, GDF6, GFOD1, GGN, GGT1, GGT2P, GGT3P, GGTLC1, GGTLC2, GGTLC3, GIPC2, GJD2, GLDC, GLI2, GLI3, GLP1R,
GLTPD2, GMPR, GNA14, GNAO1, GNG11, GNG4, GOLIM4, GPLD1, GPR27, GPR37, GPR39, GPR55, GPR85, GPRC5C, GPRIN3, GRB14, GRHL3, GRIA3, GRIK2, GRIN3A, GRM8, GRPR, GSN, GSTM3, GUCY1A2,
GYG1, HABP2, HAND2, HAS2, HCN1, HCN4, HCRTR2, HDAC9, HESX1, HEY1, HEY2, HEYL, HKDC1, HMCN1, HMGCS2, HMX2, HMX3, HNF1A, HNF1B, HNF4G, HOPX, HORMAD2, HOXB2, HOXB3, HOXB4,
HOXC4, HP, HPD, HPGD, HPR, HRH2, HS3ST4, HS6ST3, HSD11B2, HSPA12A, HTR1A, HTR4, IDO1, IGFBP7, IGFBPL1, IGFL2, IGFL3, IGFL4, IGSF21, IHH, IKZF2, IL11, IL18, IL2RB, INHBE,
INSRR, IPCEF1, IRS4, IRX1, IRX2, IRX3, IRX5, ISM1, ITGA4, ITGB6, ITM2C, JAG1, JAZF1, JPH2, JUN, KAT2B, KAZALD1, KCNA1, KCNA4, KCNA5, KCNB2, KCND2, KCNH3, KCNH5, KCNIP4,
KCNJ13, KCNJ2, KCNJ5, KCNK13, KCNK3, KCNMA1, KCTD14, KCTD8, KEL, KERA, KIAA0040, KIAA0319, KITLG, KLB, KLHDC7A, KLHDC8A, KLHL14, KLHL4, KRT4, KRT79, LAMA3, LAMA4, LAMC2, LAMP3, LEMD1,
LFNG, LGI1, LGI4, LGR4, LHX8, LIM2, LIMS2, LINC00261, LMO1, LMO2, LMO7, LMX1B, LONRF2, LOXL2, LPAR6, LRAT, LRFN5, LRG1, LRRC10B, LRRC26, LRRN3, LRRTM1, LRRTM3, LRRTM4, LSAMP,
LUM, LUZP2, LY6H, LYPD1, LYZ, MAFB, MALL, MAN1C1, MAOA, MB, MBNL3, MECOM, MEGF9, MERTK, MFSD2A, MIA2, MICOS10-NBL1, MID2, MIR100HG, MIR205HG, MKRN3, MMP11, MN1, MNX1, MORC1,
MRAS, MRS2, MSLN, MST1, MST1L, MST1R, MSX1, MT1X, MT2A, MTTP, MUC15, MYCN, MYL7, MYO3B, MYO5A, MYOT, MYOZ1, MYRF, MYRIP, MYZAP, N4BP3, NAA30, NAV3, NBL1, NCALD,
NCMAP, NDNF, NEBL, NEDD4, NEFH, NEGR1, NEURL1B, NFE2L2, NID2, NIPAL2, NKD2, NKX2-1, NKX2-3, NKX2-5, NKX2-6, NKX2-8, NKX3-1, NMRK1, NMRK2, NOG, NOTCH1, NPFFR2, NPPB, NPR3, NPW,
NPY, NR2F1, NR3C2, NR4A2, NR5A2, NRG1, NRG3, NRN1L, NRSN1, NRTN, NRXN2, NTN1, NTNG1, NTRK3, NTS, NUAK1, NUDT8, ODAM, OLFM1, OLFM3, OLFML1, OLFML2B, OLIG3, ONECUT1, ONECUT2,
OPTN, OSBP2, OSBPL3, OSR2, OSTF1, OTOGL, OTX1, OTX2, OTX2-AS1, OVOL1, OXCT1, OXTR, PADI2, PAMR1, PAQR9, PARD3B, PAX1, PAX3, PBX3, PCDH1, PCDH11X, PCDH11Y, PCDH15, PCDH17, PCDH19,
PCDH7, PCDH8, PCDHA1, PCDHAC2, PCDHGC4, PCDHGC5, PCOLCE, PCOLCE2, PCP4, PCP4L1, PCSK1N, PCSK9, PCYT1B, PDE1B, PDE3A, PDE4B, PDE4D, PDE7B, PDGFA, PDK4, PDYN, PDZD7, PDZRN4, PGBD5, PGF,
PGR, PHLDA1, PHLDB2, PHOX2A, PHYHIPL, PI15, PIEZO2, PIK3AP1, PITX1, PLA1A, PLCB1, PLCB4, PLCL1, PLCXD3, PLD1, PLD5, PLEKHA2, PLEKHN1, PLK2, PLXNA2, PLXNC1, PMAIP1, PMEPA1, PODN, POLR2M,
POPDC3, POU3F1, POU4F1, PPEF1, PPM1N, PPP1R14C, PRKCB, PRKG2, PROM1, PRPH, PRR15L, PRRG4, PTGDR, PTGER3, PTGER4, PTGS1, PTPRE, PTPRG, PTPRT, PTPRZ1, PTX3, RAB33A, RADIL, RALYL, RANBP2,
RASAL1, RASL11B, RBFOX1, RBMS3, RDH12, RELB, RERG, RFX6, RGS17, RGS6, RHAG, RIPPLY3, RNF128, ROBO1, ROBO2, ROBO3, ROR1, RPRM, RUNDC3B, RUNX1, RUNX1T1, RXRG, RYR1, RYR2, S100A14,
S100A4, SALL1, SAMD11, SAMD4A, SATB2, SCN3A, SCUBE2, SCUBE3, SDK2, SEC14L2, SEMA3C, SEMA3F, SEMA6D, SERPINA1, SERPINE2, SERPINF2, SEZ6L, SFRP2, SFRP5, SGCD, SGCG, SGK1, SGK3, SGPP2, SH2D3C,
SH3RF2, SH3RF3, SHANK1, SHD, SHH, SIK3, SIM2, SIX1, SIX2, SIX3, SKIDA1, SLC13A4, SLC22A15, SLC22A3, SLC25A37, SLC35F4, SLC35G2, SLC37A1, SLC38A4, SLC43A1, SLC4A10, SLC4A4, SLC6A17, SLC6A2, SLC9A9,
SLCO2A1, SLCO5A1, SLIT2, SLIT3, SLITRK3, SLITRK4, SLITRK6, SMAGP, SMIM10L1, SMTNL1, SNCAIP, SOBP, SOCS1, SORBS1, SORCS2, SOWAHD, SOX21, SOX3, SOX5, SP5, SP6, SPARCL1, SPINK1, SPNS2, SPOCK2,
SPOCK3, SPON1, SPON2, SPRED2, SPRED3, SPRY1, SPRY4, SPTSSB, SRY, SSTR1, SSUH2, ST6GALNAC5, ST8SIA2, STAC, STAMBPL1, STAP1, STC2, STMN2, STOM, STOX2, STX11, STYK1, SUCNR1, SULF1, SULT1C2,
SULT1E1, SUSD2, SUSD4, SV2B, SYT11, SYT4, SYT7, TACR3, TACSTD2, TAGLN, TAGLN3, TBR1, TBX1, TDO2, TDRD7, TENM2, TESC, TFAP2A, TFCP2L1, TFPI2, TGFA, TGFB3, THBS1, THRB, THSD4,
THSD7A, THSD7B, TIMP3, TINCR, TLE4, TLL1, TLR2, TLX1, TMED7, TMED7-TICAM2, TMEM117, TMEM132B, TMEM154, TMEM196, TMEM200B, TMEM200C, TMEM59L, TMEM63C, TMOD1, TMPRSS2, TMPRSS4, TMT1A, TNFAIP2, TNFAIP3, TNFRSF11A,
TNNI1, TNNI3K, TNS3, TOX2, TPPP3, TRDN, TRIL, TRIM38, TRIM6, TRPC3, TRPC5, TRPC6, TRPM3, TRPM6, TSHZ3, TSLP, TTC6, TTPA, TTR, TUBB1, TWIST1, UBALD1, UBASH3B, UGT2A1, UGT2A3,
UNC13B, UNC5A, UNC5C, UST, UTS2, VAV3, VDR, VGLL2, VGLL3, VIL1, VIT, VRTN, VSTM2L, VTN, VWA5B2, VWDE, WNK2, WNT11, WNT4, WNT5A, WNT5B, WNT6, YPEL2, ZDHHC22, ZFP36L1,
ZFP36L2, ZIC1, ZIC2, ZMAT4, ZNF467, ZNF503, ZNF703
